# PC(18:1(9Z)/22:0)

Organism: Homo sapiens
Source: Harmonizome dataset HMDB Metabolites of Enzymes
Set type: metabolite
Association: protein-metabolite associations by manual literature curation
Measurement: association by literature curation

Genes (77):
ABCB4, APOA5, ARFGAP1, ATP10A, ATP10B, ATP10D, ATP11A, ATP11B, ATP11C, ATP8A1, ATP8A2, ATP8B1, ATP8B2, ATP8B3, ATP8B4, ATP9A, BDH1, CEPT1, CHKA, CHPT1, CLC, LCAT, LPCAT1, LPCAT2, LPCAT3,
LRAT, LYPLA1, LYPLA2, MOGAT2, PCTP, PCYT1A, PCYT1B, PEBP1, PEBP4, PEMT, PITPNA, PITPNB, PITPNM1, PITPNM2, PITPNM3, PLA2G10, PLA2G12A, PLA2G12B, PLA2G15, PLA2G1B, PLA2G2A, PLA2G2C, PLA2G2D, PLA2G2E, PLA2G2F,
PLA2G3, PLA2G4A, PLA2G4B, PLA2G4C, PLA2G4D, PLA2G4E, PLA2G4F, PLA2G5, PLA2G6, PLB1, PLCD3, PLD1, PLD2, PLD3, PLD4, PLD6, PLSCR1, PLSCR2, PLSCR3, PLSCR4, PLSCR5, PLTP, PNPLA6, PTDSS1, SCGB1A1,
SGMS1, SGMS2

Link: http://www.hmdb.ca/metabolites/HMDB08117
